# presynaptic actin cytoskeleton organization

Organism: Homo sapiens
Source: SynGO expert annotations, shown on human orthologs

Genes annotated directly (8):
- ABI1 (abl interactor 1): (Intact tissue, Genetic transformation, Confocal) PMID 23028145
- ABI2 (abl interactor 2): (Intact tissue, Genetic transformation, Confocal) PMID 23028145
- ARHGEF7 (Rho guanine nucleotide exchange factor 7): (Cultured neurons, RNAi / shRNA, Over-expression, Confocal) PMID 22114281
- CAP2 (cyclase associated actin cytoskeleton regulatory protein 2): (Intact tissue, Cultured neurons, Non-neuronal tissue, Genetic transformation, Antibody, Confocal, Western blot, IP + WB/MSMS) PMID 27507934
- DAAM1 (dishevelled associated activator of morphogenesis 1): (Intact tissue, Cultured neurons, RNAi / shRNA, Antibody, Antagonist / agonist, Western blot, Biochemical fractionation, IP + WB/MSMS, Confocal) PMID 25897839
- PCLO (piccolo presynaptic cytomatrix protein): (Cultured neurons, Antagonist / agonist, Over-expression, Confocal) PMID 21976510
- PFN2 (profilin 2): (Cultured neurons, RNAi / shRNA, Antagonist / agonist, Confocal) PMID 21976510
- TLN2 (talin 2): (Intact tissue, Over-expression, IP + WB/MSMS) PMID 15479735

Identifier: GO:0099140
Parent terms: under presynaptic cytoskeleton organization
